# formate biosynthetic process

Organism: Canis lupus familiaris
Source: Gene Ontology annotations
Aspect: biological process
Evidence codes: IEA electronic annotation

The chemical reactions and pathways resulting in the formation of formate, also known as methanoate, the anion HCOO- derived from methanoic (formic) acid.

Genes annotated directly (2):
- MTHFD1L (methylenetetrahydrofolate dehydrogenase (NADP+ dependent) 1 like): involved in, IEA
- SHMT2 (serine hydroxymethyltransferase 2): involved in, IEA

Identifier: GO:0015943
Synonyms: formate anabolism; formate biosynthesis; formate formation; formate synthesis; formic acid biosynthesis; formic acid biosynthetic process
Parent terms: is a formate metabolic process; is a monocarboxylic acid biosynthetic process
